C6orf15 (Homo sapiens): relations recorded in curated interaction databases

C6orf15 interacts with FBXO21 (BioGRID) [PMID 33961781]; HSPA5 (BioGRID) [PMID 33961781]; HSPD1 (BioGRID) [PMID 33961781]; KRTAP6-2 (IntAct/BioGRID) [PMID 32296183]; LONP1 (BioGRID) [PMID 33961781]; MAEA (BioGRID) [PMID 33961781]; MIB2 (BioGRID) [PMID 33961781]; NUCB1 (BioGRID) [PMID 33961781]; PROP1 (IntAct/BioGRID) [PMID 32296183]; PSMG2 (BioGRID) [PMID 33961781]; PSMG3 (BioGRID) [PMID 33961781]; PSMG4 (BioGRID) [PMID 33961781]; SUFU (BioGRID) [PMID 33961781]; SV2B (BioGRID) [PMID 15466855]; SYT1 (BioGRID) [PMID 15466855]; TIMM13 (BioGRID) [PMID 33961781]; TIMM8A (BioGRID) [PMID 33961781]; TIMM8B (BioGRID) [PMID 33961781]; UBQLN2 (IntAct/BioGRID) [PMID 32296183]; VENTX (IntAct/BioGRID) [PMID 32296183]; YTHDF1 (IntAct/BioGRID) [PMID 32296183].